GO term: regulation of vitellogenesis
Species: Danio rerio
Database: Gene Ontology annotations
Description: Any process that modulates the frequency, rate or extent of vitellogenesis.
Identifier: GO:1903186
Synonyms: regulation of yolk production
Parent terms: is a regulation of cellular component organization; is a regulation of multicellular organismal process
Regulates: regulates vitellogenesis
Aspect: biological process
Evidence codes: IMP mutant phenotype

Genes annotated directly (1):
- gper1 (G protein-coupled estrogen receptor 1): acts upstream of or within, IMP PMID:33790865
